heart trabecula formation
Danio rerio, ZFIN single-gene phenotypes, by affected structure or process

The process of creating a trabecula in the heart. A trabecula is a tissue element in the form of a small beam, strut or rod.

Identifier: GO:0060347
Synonyms: cardiac trabecula formation; cardiac trabeculation; heart trabeculation
Parent terms: is a trabecula formation; part of cardiac chamber morphogenesis; part of heart trabecula morphogenesis
Aspect: biological process

Genes whose perturbation gives this phenotype (6):
- adgrg6 (adhesion G protein-coupled receptor G6): (arrested) s883Tg + MO2-adgrg6 ZDB-PUB-131105-10; (arrested) s883Tg + MO4-adgrg6 ZDB-PUB-131105-10; (arrested) s883Tg + MO5-adgrg6 ZDB-PUB-131105-10
- nrg2a (neuregulin 2a): (decreased occurrence) nrg2a<mn0237Gt/mn0237Gt>; s974Tg ZDB-PUB-170510-5
- erbb2 (erb-b2 receptor tyrosine kinase 2): (arrested) s843Tg; s879Tg + MO1-erbb2 ZDB-PUB-101101-3; (arrested) erbb2<st61/st61>; twu26Tg ZDB-PUB-101101-3
- snai1b (snail family zinc finger 1b): (decreased process quality) snai1b<bns351/bns351>; bns193Tg ZDB-PUB-210622-50
- maml3 (mastermind-like transcriptional coactivator 3): (process quality) maml3<cq131/cq131>; f1Tg ZDB-PUB-221228-3
- npnta (nephronectin a): (disrupted) s883Tg + MO2-npnta ZDB-PUB-111011-3; (disrupted) WT + MO2-npnta ZDB-PUB-111011-3
